H3K4me3_Breast Myoepithelial Cells (part 1 of 3)
Homo sapiens, Harmonizome dataset Roadmap Epigenomics Histone Modification Site Profiles

Set type: histone modification site profile
Association: gene-histone modification site profile associations by modification of histone near gene in cell or tissue
Measurement: histone DNA-binding by ChIP-seq

Genes (6537):
A2M, A4GALT, AACS, AAMP, AAR2, AARS2, AARSD1, AASDH, AASDHPPT, AASS, ABAT, ABCA5, ABCB10, ABCB4, ABCB7, ABCB8, ABCC13, ABCC4, ABCC5, ABCC6, ABCC6P2, ABCC8, ABCD1, ABCD2, ABCG2,
ABCG4, ABHD1, ABHD10, ABHD11, ABHD12, ABHD12B, ABHD14A, ABHD14A-ACY1, ABHD14B, ABHD18, ABHD6, ABITRAM, ABL1, ABL2, ABLIM2, ABLIM3, ABRACL, ABRAXAS1, ABT1, ABTB1, ABTB2, ACAA2, ACACA, ACAD10, ACAD8,
ACAD9, ACADL, ACADS, ACADSB, ACAP3, ACAT2, ACCS, ACE, ACER2, ACHE, ACLY, ACO1, ACO2, ACOT1, ACOT12, ACOT13, ACOT4, ACOT7, ACOT8, ACOX1, ACOX2, ACP1, ACP2, ACRBP, ACSF3,
ACSM3, ACSS1, ACSS3, ACTA1, ACTL6A, ACTN2, ACTR10, ACTR2, ACTR3C, ACTR5, ACTR6, ACVR1C, ACVRL1, ACY1, ACY3, ACYP2, ADAM11, ADAM15, ADAM17, ADAM19, ADAM22, ADAM23, ADAM32, ADAM33, ADAM8,
ADAM9, ADAMTS12, ADAMTS15, ADAMTS16, ADAMTS18, ADAMTS6, ADAMTS7, ADAMTSL1, ADAMTSL4, ADAMTSL5, ADAT2, ADAT3, ADCK1, ADCK2, ADCY2, ADCY3, ADCY9, ADCYAP1R1, ADGB, ADGRA2, ADGRA3, ADGRB3, ADGRD1, ADGRD2, ADGRG1,
ADGRG6, ADGRL1, ADGRV1, ADI1, ADIPOR2, ADISSP, ADORA1, ADORA2A-AS1, ADPGK, ADPRH, ADPRM, ADRA1B, ADRA1D, ADRA2A, ADRB1, ADSL, ADSS1, AFAP1L1, AFDN, AFF2, AFG1L, AFG2A, AFG3L1P, AFMID, AFTPH,
AGA, AGBL2, AGBL3, AGBL4, AGFG2, AGGF1, AGK, AGMAT, AGO1, AGO3, AGO4, AGPAT2, AGPAT5, AGPS, AGTPBP1, AGTR1, AHCTF1, AHCYL2, AHSA1, AHSA2P, AIDA, AIFM1, AIFM2, AIFM3, AIG1,
AIMP2, AIP, AIRE, AK1, AK7, AK8, AK9, AKAP10, AKAP11, AKAP5, AKAP7, AKAP8L, AKIP1, AKR1A1, AKR1E2, AKR7A2, AKR7A3, AKR7L, AKT1S1, AKTIP, ALAS1, ALDH1A2, ALDH1A3, ALDH1L1, ALDH2,
ALDH4A1, ALDH5A1, ALDH6A1, ALG1, ALG10, ALG10B, ALG11, ALG12, ALG14, ALG3, ALG6, ALG8, ALK, ALKAL1, ALKBH1, ALKBH3, ALKBH4, ALKBH6, ALOX12, ALOX5, ALS2, ALX1, ALX4, ALYREF, AMACR,
AMDHD1, AMER1, AMIGO1, AMMECR1L, AMN1, AMOT, AMZ1, AMZ2, AMZ2P1, ANAPC1, ANAPC13, ANAPC15, ANAPC16, ANAPC2, ANAPC4, ANAPC7, ANG, ANGPTL4, ANK3, ANKDD1A, ANKEF1, ANKIB1, ANKK1, ANKRA2, ANKRD13D,
ANKRD16, ANKRD18B, ANKRD18DP, ANKRD20A1, ANKRD20A11P, ANKRD20A4P, ANKRD20A5P, ANKRD26, ANKRD27, ANKRD28, ANKRD29, ANKRD31, ANKRD33, ANKRD33B, ANKRD34A, ANKRD35, ANKRD36, ANKRD36B, ANKRD36BP2, ANKRD40, ANKRD42, ANKRD44, ANKRD45, ANKRD53, ANKRD6,
ANKRD63, ANKS1A, ANKS1B, ANKS3, ANKS6, ANKZF1, ANLN, ANO10, ANO3, ANO5, ANO8, ANTKMT, ANXA4, AOPEP, AOX1, AP1AR, AP1B1, AP1M2, AP1S2, AP1S3, AP2A2, AP3B1, AP3B2, AP3M2, AP4B1,
AP4E1, AP5M1, AP5S1, AP5Z1, APAF1, APBA1, APBA3, APBB1, APBB2, APBB3, APEH, APEX2, APH1B, APLF, APMAP, APOBEC3C, APOBEC3F, APOBEC3G, APOE, APOL1, APOM, APOO, APOOL, APTX, AQP11,
AQP5, ARAP1, ARB2A, AREG, AREL1, ARFGAP1, ARFGEF1, ARFGEF2, ARFGEF3, ARFIP1, ARFIP2, ARFRP1, ARG2, ARHGAP1, ARHGAP12, ARHGAP18, ARHGAP19, ARHGAP19-SLIT1, ARHGAP22, ARHGAP26, ARHGAP33, ARHGAP40, ARHGAP42, ARHGAP45, ARHGAP6,
ARHGEF10, ARHGEF10L, ARHGEF16, ARHGEF19, ARHGEF28, ARHGEF3, ARHGEF37, ARHGEF39, ARHGEF40, ARHGEF6, ARHGEF7, ARHGEF9, ARID1A, ARID2, ARID3B, ARID4B, ARIH2, ARIH2OS, ARK2C, ARL1, ARL14EP, ARL16, ARL2, ARL2-SNX15, ARL2BP,
ARL3, ARL6, ARL6IP6, ARMC10, ARMC2, ARMC5, ARMC6, ARMC7, ARMCX4, ARMH1, ARMH4, ARNT2, ARPC1A, ARPC1B, ARPC3, ARPIN, ARPIN-AP3S2, ARRB2, ARRDC4, ARSA, ARSK, ART5, ARV1, ASAH2B, ASAP2,
ASB13, ASB16-AS1, ASCC2, ASF1A, ASH1L, ASH2L, ASIC1, ASL, ASMTL, ASPHD2, ASPM, ASPSCR1, ASTE1, ASTN2, ASXL2, ASXL3, ATAD1, ATAD3A, ATAD3B, ATAD5, ATE1, ATF6, ATG10, ATG14, ATG2A,
ATG2B, ATG3, ATG4A, ATG4B, ATG4C, ATG5, ATG7, ATG9A, ATIC, ATM, ATOH1, ATOSA, ATOSB, ATOX1, ATP11A, ATP12A, ATP13A2, ATP13A4, ATP1A1-AS1, ATP1A3, ATP1B2, ATP2A3, ATP2B2, ATP2C2, ATP5F1C,
ATP5ME, ATP5MJ, ATP5MK, ATP5PB, ATP5PO, ATP6AP1, ATP6AP2, ATP6V0A2, ATP6V0D1, ATP6V0E1, ATP6V1C2, ATP6V1D, ATP8A1, ATP8A2, ATP8B1, ATP8B3, ATP9B, ATPAF1, ATR, ATRAID, ATRIP, ATRNL1, ATXN1, ATXN10, ATXN1L,
ATXN7L2, AUNIP, AUP1, AURKAIP1, AURKB, AUTS2, AVEN, AVL9, AXDND1, B3GALNT1, B3GALNT2, B3GALT5-AS1, B3GNT4, B3GNT7, B4GALNT3, B4GALNT4, B4GALT6, B9D1, B9D2, BAALC, BABAM1, BACE1, BAD, BAG4, BAG5,
BAIAP2, BAIAP2L2, BANF1, BANF2, BANK1, BANP, BARX1, BARX2, BATF2, BATF3, BAX, BBIP1, BBOF1, BBOX1, BBS1, BBS10, BBS12, BBS4, BBS5, BBS7, BBS9, BCAN, BCAP31, BCAS2, BCAS3,
BCAS4, BCAT2, BCCIP, BCKDHA, BCKDHB, BCL2L12, BCL9, BCO1, BCO2, BCS1L, BEAN1, BEND5, BEND6, BET1, BEX4, BHLHE23, BHMT2, BICD2, BICDL1, BIK, BIRC5, BLM, BLOC1S3, BLOC1S5, BLOC1S5-TXNDC5,
BLTP2, BLTP3A, BLTP3B, BLVRA, BLVRB, BLZF1, BMAL2, BMF, BMP3, BMP8A, BMP8B, BMPER, BMS1, BMS1P1, BMS1P4, BNC2, BNIP3L, BOC, BOD1L1, BOLA3, BOLA3-DT, BOLL, BORA, BORCS7, BORCS7-ASMT,
BORCS8, BORCS8-MEF2B, BPGM, BPHL, BRAP, BRCA1, BRCA2, BRD3OS, BRD8, BRF1, BRF2, BRINP2, BRIP1, BRIX1, BRMS1L, BROX, BRPF1, BRPF3, BRWD1, BSCL2, BSDC1, BSN, BSN-DT, BST1, BTBD10,
BTBD2, BTBD6, BTBD7, BTBD8, BTBD9, BTD, BTF3L4, BTG4, BTN2A3P, BTN3A1, BTN3A2, BTN3A3, BTRC, BUB1B, BUD13, BUD23, BUD31, C10orf88, C11orf24, C11ORF48, C11orf65, C11orf91, C11orf96, C12orf42, C12orf43,
C12orf56, C12orf60, C14orf119, C14orf132, C14orf93, C15orf40, C16orf46, C16orf86, C16orf95, C17orf107, C18ORF21, C19orf25, C19orf33, C19orf44, C19orf47, C19orf48P, C19orf73, C1D, C1GALT1C1, C1orf115, C1orf122, C1orf174, C1orf210, C1orf220, C1orf53,
C1orf74, C1QL2, C1QTNF1, C1QTNF12, C1QTNF2, C1QTNF4, C1RL-AS1, C21orf58, C21orf91, C22orf23, C2CD2, C2CD3, C2CD4C, C2orf72, C3orf62, C3orf70, C3orf80, C4orf33, C4orf36, C4orf46, C5orf15, C5orf22, C5orf34, C5orf52, C5orf63,
C6orf118, C6orf120, C6orf52, C6orf62, C6orf89, C7orf25, C7orf57, C8orf33, C8orf34, C8orf48, C8orf82, C9orf163, C9orf40, C9orf43, C9orf78, CA11, CA13, CA3, CA5B, CA7, CA8, CAAP1, CAB39L, CABCOCO1, CABP1,
CABYR, CACFD1, CACNA1D, CACNA1E, CACNA2D1, CACNA2D2, CACNA2D3, CACNB2, CACNB3, CADM2, CADM3, CADM4, CADPS2, CALB2, CALR3, CAMK1, CAMK1D, CAMK2B, CAMK2G, CAMK2N2, CAMK4, CAMKK1, CAMKMT, CAMKV, CAMLG,
CAMSAP3, CAMTA1, CAMTA2, CAND2, CAPN10, CAPN15, CAPN5, CAPN7, CAPRIN2, CAPS2, CAPZA1, CARD8-AS1, CARF, CARINH, CARMIL1, CARMIL3, CARNS1, CASC2, CASC3, CASD1, CASK, CASP8AP2, CASTOR1, CAT, CATSPERE,
CATSPERZ, CAVIN3, CBLC, CBLN4, CBX2, CBX6, CBX7, CBX8, CBY1, CC2D2A, CC2D2B, CCBE1, CCDC102A, CCDC102B, CCDC107, CCDC110, CCDC112, CCDC121, CCDC122, CCDC124, CCDC13, CCDC134, CCDC136, CCDC137, CCDC138,
CCDC14, CCDC144BP, CCDC144CP, CCDC15, CCDC150, CCDC160, CCDC163, CCDC169, CCDC169-SOHLH2, CCDC170, CCDC171, CCDC174, CCDC175, CCDC178, CCDC180, CCDC181, CCDC184, CCDC185, CCDC191, CCDC24, CCDC28A, CCDC28B, CCDC3, CCDC34, CCDC39,
CCDC43, CCDC57, CCDC6, CCDC62, CCDC63, CCDC68, CCDC69, CCDC80, CCDC82, CCDC83, CCDC87, CCDC88A, CCDC88C, CCDC9, CCDC93, CCDC97, CCKBR, CCN1, CCN3, CCNA2, CCNB1, CCNB2, CCNF, CCNI2, CCNL2,
CCNP, CCNQ, CCNT2, CCNYL1, CCPG1, CCS, CCSAP, CCT6A, CCT6A2P, CCT6A3P, CCT7, CCZ1, CCZ1B, CD109, CD24, CD248, CD274, CD2BP2, CD300LG, CD302, CD320, CD34, CD46, CD8A, CD99L2,
CD99P1, CDADC1, CDAN1, CDC123, CDC14A, CDC20, CDC20B, CDC23, CDC25A, CDC26, CDC27, CDC40, CDC42SE2, CDC6, CDC7, CDCA4, CDCA5, CDH10, CDH11, CDH18, CDH2, CDH24, CDHR1, CDIN1, CDK1,
CDK11A, CDK11B, CDK19, CDK20, CDK2AP1, CDK4, CDK5R1, CDK5RAP1, CDK5RAP3, CDK8, CDK9, CDKL2, CDKL5, CDKN2A, CDKN2AIP, CDKN2B, CDKN2B-AS1, CDKN2D, CDKN3, CDPF1, CDT1, CDYL2, CEBPA, CEBPZ, CELF6,
CELSR2, CELSR3, CENATAC, CENPA, CENPBD1P, CENPE, CENPF, CENPH, CENPK, CENPL, CENPN, CENPO, CENPP, CENPQ, CENPU, CENPV, CEP104, CEP112, CEP131, CEP152, CEP162, CEP170, CEP170B, CEP19, CEP250,
CEP295, CEP41, CEP43, CEP44, CEP55, CEP57, CEP63, CEP68, CEP70, CEP72, CEP76, CEP78, CEP83, CEP97, CERCAM, CERK, CERKL, CERS4, CERS5, CETN2, CETN3, CETN4P, CFAP119, CFAP144, CFAP161,
CFAP206, CFAP20DC, CFAP210, CFAP221, CFAP251, CFAP263, CFAP276, CFAP298, CFAP36, CFAP418, CFAP43, CFAP44, CFAP46, CFAP47, CFAP58, CFAP61, CFAP65, CFAP68, CFAP70, CFAP91, CFAP95, CFDP1, CFH, CFL1, CFTR,
CGN, CGRRF1, CH25H, CHAC1, CHAC2, CHAF1B, CHAMP1, CHCHD3, CHCHD5, CHCHD6, CHD5, CHD6, CHD9, CHERP, CHFR, CHGB, CHIC1, CHKA, CHKB, CHKB-CPT1B, CHLSN, CHM, CHMP1A, CHMP4C, CHN1,
CHN2, CHP2, CHPT1, CHRAC1, CHRD, CHRDL1, CHRDL2, CHRM1, CHRNA7, CHRNB4, CHRNE, CHST1, CHST10, CHST12, CHST13, CHST14, CHST15, CHST4, CHST6, CHST8, CHTF18, CHTF8, CHUK, CHURC1, CHURC1-FNTB,
CIAO1, CIAO2B, CIAO3, CIAPIN1, CIB1, CIB2, CIBAR1, CIBAR1-DT, CIDEA, CIDEB, CIDECP1, CILP2, CIMAP3, CIMIP2C, CIMIP6, CINP, CIP2A, CIPC, CIRBP-AS1, CIRSR, CISD2, CISD3, CIT, CITED1, CIZ1,
CKAP2L, CKMT2, CKS2, CLASP1, CLBA1, CLCC1, CLCN4, CLCN5, CLCN6, CLCN7, CLDN1, CLDN23, CLDN3, CLDN8, CLGN, CLIC3, CLIP1, CLIP3, CLIP4, CLMB, CLMN, CLN8, CLNS1A, CLP1, CLPB,
CLPSL2, CLPTM1L, CLSPN, CLSTN3, CLTCL1, CLUL1, CLVS2, CLXN, CLYBL, CMC1, CMC2, CMC4, CMPK1, CMPK2, CMSS1, CMTM5, CMTM8, CMTR1, CMYA5, CNDP2, CNEP1R1, CNIH3, CNKSR2, CNNM2, CNOT10,
CNOT11, CNOT6L, CNOT8, CNOT9, CNPPD1, CNPY4, CNST, CNTFR, CNTLN, CNTN2, CNTN4, CNTN5, CNTN6, CNTNAP2, CNTNAP3, CNTNAP3B, COA1, COA3, COA5, COA6, COG1, COG2, COG7, COG8, COL14A1,
COL15A1, COL21A1, COL22A1, COL24A1, COL25A1, COL2A1, COL4A3, COL4A4, COL5A1, COL5A3, COL9A3, COLGALT1, COMMD1, COMMD10, COMMD2, COMMD3, COMMD3-BMI1, COMMD4, COMMD8, COMMD9, COPB1, COPE, COPG1, COPG2, COPRS,
COPS4, COPS7A, COPS7B, COPS9, COPZ1, COQ3, COQ4, COQ5, COQ6, COQ7, COQ8A, COQ9, CORO1B, CORO2A, CORO2B, COX10, COX11, COX14, COX15, COX20, COX4I1, COX5B, COX7A2, COXFA4L3, CPAP,
CPE, CPEB1, CPEB3, CPEB4, CPED1, CPLANE1, CPLANE2, CPLX1, CPNE2, CPNE4, CPNE8, CPOX, CPPED1, CPQ, CPSF2, CPSF4, CPSF7, CPTP, CPVL, CPXM1, CR1, CR1L, CRACDL, CRACR2B, CRB2,
CRCP, CREB3L1, CREB3L4, CREG2, CRELD2, CRIP3, CRIPT, CRISP2, CRISPLD2, CROT, CRTAC1, CRTC1, CRYBA2, CRYBG1, CRYL1, CRYZ, CS, CSAD, CSDC2, CSGALNACT2, CSKMT, CSNK1E, CSNK1G2, CSNK1G3, CSNK2A2,
CSPG4, CSRNP3, CSTF1, CSTF2, CSTF2T, CSTPP1, CTC1, CTDP1, CTDSPL, CTF1, CTH, CTHRC1, CTNNA2, CTNNBIP1, CTNNBL1, CTNS, CTSC, CTSH, CTSL, CTU1, CTU2, CUTC, CUX1, CWC25, CWC27,
CWF19L1, CWF19L2, CXADR, CXCL12, CXCL3, CXCL5, CXCL6, CXCR4, CXorf58, CYB561, CYB561A3, CYB561D2, CYB5A, CYB5B, CYB5D1, CYB5D2, CYB5R1, CYB5R2, CYBA, CYBC1, CYC1, CYFIP1, CYFIP2, CYGB, CYP24A1,
CYP2J2, CYP2S1, CYP2U1, CYP4F11, CYP4F24P, CYP4V2, CYP4X1, CYP51A1, CYP7B1, CYREN, CYS1, CYYR1, CZIB, D2HGDH, DAAM2, DACH2, DACT1, DAGLA, DAGLB, DAPK1, DAPK3, DARS2, DBNDD1, DBT, DBX2,
DCAF1, DCAF12L2, DCAF13, DCAF17, DCAF6, DCAKD, DCBLD1, DCC, DCDC1, DCHS1, DCK, DCLK1, DCLRE1B, DCP1B, DCPH1, DCTD, DCTN5, DCUN1D2, DCUN1D3, DCXR, DDHD2, DDIT3, DDIT4, DDIT4L, DDO,
DDX11, DDX11L2, DDX12P, DDX19A, DDX23, DDX31, DDX41, DDX42, DDX46, DDX50, DDX51, DDX54, DDX55, DDX60, DDX60L, DECR2, DEDD, DEF6, DEF8, DELE1, DEMA1, DENND11, DENND1B, DENND2B, DENND2C,
DENND3, DENND5A, DENND6B, DEPDC1, DEPDC1B, DEPDC5, DEPDC7, DERA, DERL2, DERL3, DES, DESI1, DEUP1, DFFB, DGAT1, DGAT2, DGCR6, DGCR6L, DGKD, DGKI, DGKZ, DGUOK, DHCR24, DHCR7, DHDDS,
DHDH, DHFR, DHFR2, DHODH, DHPS, DHRS12, DHRS13, DHRS4, DHRS4L1, DHRS4L2, DHRS7, DHTKD1, DHX29, DHX30, DHX35, DHX38, DHX40, DHX57, DIAPH2, DIAPH3, DIDO1, DIO3OS, DIP2A, DIPK1A, DIPK1B,
DIPK1C, DIRAS1, DIRAS2, DIRAS3, DIS3L2, DISC1, DISP1, DISP2, DISP3, DIXDC1, DKK2, DLEU2, DLEU7, DLG5, DLGAP1, DLGAP5, DLL4, DLX1, DLX2, DLX6, DMAC1, DMAC2, DMAC2L, DMAP1, DMC1,
DMGDH, DMRT3, DMRTA1, DMXL1, DMXL2, DNA2, DNAAF1, DNAAF11, DNAAF3, DNAAF4-CCPG1, DNAAF8, DNAAF9, DNAH10, DNAH11, DNAH12, DNAH14, DNAH3, DNAH6, DNAH7, DNAI3, DNAI4, DNAI7, DNAJA3, DNAJB2, DNAJB5,
DNAJC10, DNAJC11, DNAJC12, DNAJC13, DNAJC16, DNAJC17, DNAJC18, DNAJC19, DNAJC24, DNAJC27, DNAJC27-AS1, DNAJC28, DNAJC30, DNAL1, DNALI1, DNASE1L1, DNASE1L2, DNER, DNM3, DNM3OS, DNMBP, DNMT3B, DNPH1, DNTTIP1, DOC2A,
DOC2B, DOCK1, DOCK11, DOCK3, DOCK5, DOCK6, DOCK7, DOCK8-AS1, DOK1, DOK4, DOK6, DOK7, DOLK, DOLPP1, DONSON, DPCD, DPF1, DPF2, DPH2, DPH3, DPH5, DPH6, DPM1, DPP7, DPP9,
DPY19L2, DPY19L2P2, DPY19L2P4, DPY19L3, DPY19L4, DPYSL2, DPYSL4, DPYSL5, DRAM2, DRAXIN, DRC1, DRC10, DRC11, DRC2, DRC5, DRC9, DRD1, DRD2, DRD4, DRG1, DRG2, DROSHA, DSC1, DSCAM, DSCC1,
DSEL, DSN1, DTL, DTNBP1, DTWD1, DTWD2, DTX2, DTX3, DTX3L, DTYMK, DUOX1, DUOXA1, DUS1L, DUS2, DUSP18, DUSP23, DUSP26, DUT, DXO, DYDC1, DYDC2, DYM, DYNC1LI2, DYNC2H1, DYNC2I1,
DYNC2I2, DYNC2LI1, DYNLRB1, DYNLRB2, DYNLT2, DYNLT3, DYNLT5, DYSF, DZANK1, DZIP3, E2F1, E2F2, E2F7, E2F8, EAF1, EAF2, EBF2, EBF3, EBF4, EBP, EBPL, ECD, ECEL1, ECH1, ECI1,
ECM2, ECT2L, EDC3, EDEM2, EDEM3, EDF1, EDN3, EDRF1, EEA1, EEF1A2, EEF1AKMT3, EEF1DP3, EEF1E1, EEF1E1-BLOC1S5, EEF2KMT, EEFSEC, EEIG2, EFCAB12, EFCAB13, EFCAB6, EFCAB7, EFCC1, EFEMP2, EFHB, EFHC1,
EFHC2, EFHD1, EFNA4, EFNA5, EFNB3, EFR3B, EFS, EFTUD2, EGFEM1P, EGFLAM, EGR4, EHHADH, EID1, EID3, EIF2AK2, EIF2AK4, EIF2B1, EIF2B4, EIF2S1, EIF2S3, EIF3D, EIF3G, EIF3I, EIF3J, EIF3K,
EIF4E1B, EIF4E2, EIF4EBP3, EIF5A2, EIF5B, ELAC1, ELAC2, ELAPOR1, ELAPOR2, ELAVL1, ELAVL4, ELL3, ELMO2, ELMOD1, ELMOD2, ELMOD3, ELN, ELOF1, ELOVL1, ELOVL3, ELOVL4, ELP1, ELP3, ELP4, EMB,
EMBP1, EMC2, EMC3, EMC4, EMC7, EMC8, EMID1, EMILIN2, EMILIN3, EML1, EML5, EMSY, EMX1, EN2, ENDOG, ENDOV, ENGASE, ENHO, ENKD1, ENKUR, ENO2, ENO4, ENOX1, ENOX2, ENPEP,
ENPP1, ENPP2, ENPP4, ENPP5, ENTPD3, ENTPD5, ENTPD7, ENTPD8, ENTR1, ENTREP2, ENY2, EP400, EP400P1, EPB41L4A, EPB41L5, EPC2, EPHA3, EPHA4, EPHA6, EPHB2, EPHB6, EPHX2, EPHX4, EPO, EPRS1,
EPS15L1, EPSTI1, ERAL1, ERBB2, ERBB3, ERC1, ERCC1, ERCC3, ERCC4, ERCC6, ERCC6L, ERCC6L2, ERCC6L2-AS1, ERCC8, EREG, ERG28, ERGIC1, ERGIC3, ERH, ERI2, ERI3, ERICH3, ERICH5, ERICH6, ERLEC1,
ERLIN1, ERMAP, ERMARD, ERMP1, ERN1, ERP29, ERP44, ESCO2, ESD, ESPL1, ESPN, ESR2, ESRP1, ESX1, ETFDH, ETFRF1, ETNK2, ETNPPL, EVPL, EXD3, EXO1, EXO5, EXOC1, EXOC2, EXOC3,
EXOC3-AS1, EXOC5, EXOG, EXOSC1, EXOSC3, EXOSC7, EXOSC9, EXTL1, EXTL3, EYA3, EZH1, F2R, F5, FA2H, FAABTP, FAAH, FAAP100, FABP3, FABP7, FADS2, FADS6, FAF2, FAHD2A, FAIM2, FAM110A,
FAM111B, FAM114A1, FAM114A2, FAM117B, FAM120A2P, FAM120AOS, FAM124A, FAM131B, FAM131C, FAM13C, FAM149A, FAM149B1, FAM151B, FAM153CP, FAM161A, FAM161B, FAM162A, FAM163A, FAM167A, FAM168A, FAM168B, FAM171A2, FAM174A, FAM174B, FAM181B,
FAM185A, FAM193A, FAM201A, FAM20A, FAM216A, FAM217B, FAM218A, FAM220A, FAM222A, FAM227B, FAM229B, FAM234B, FAM241B, FAM24B, FAM24B-CUZD1, FAM27C, FAM3A, FAM47E-STBD1, FAM50B, FAM53A, FAM66D, FAM66E, FAM76A, FAM78B, FAM81A,
FAM86C1P, FAM86DP, FAM86EP, FAM86FP, FAM86HP, FAM89A, FAN1, FANCA, FANCD2, FANCE, FANCF, FANCG, FANCI, FANCL, FAR1, FARS2, FASN, FASTKD2, FASTKD3, FASTKD4, FAT4, FAU, FAXC, FBF1, FBH1,
FBLL1, FBLN2, FBN1, FBN2, FBXL13, FBXL18, FBXL19-AS1, FBXL20, FBXL21P, FBXL6, FBXO10, FBXO16, FBXO22, FBXO25, FBXO33, FBXO38, FBXO39, FBXO4, FBXO41, FBXO44, FBXO45, FBXO46, FBXO47, FBXO48, FBXO5,
FBXW11, FBXW2, FBXW7, FBXW8, FBXW9, FCF1, FCHO1, FCHO2, FCHSD1, FCHSD2, FDX2, FDXACB1, FEN1, FERRY3, FEZ2, FEZF2, FFAR4, FGD3, FGD4, FGF18, FGF19, FGF5, FGFR1OP2, FGGY, FGL2,
FH, FHAD1, FHIP1A, FHIP1B, FHIT, FHOD1, FIBCD1, FIBIN, FICD, FIG4, FIGN, FIGNL1, FIRRM, FIZ1, FKBP10, FKBP15, FKBP1B, FKBP8, FKBP9, FKRP, FKTN, FLCN, FLI1, FLII, FLJ13224,
FLJ16779, FLJ22184, FLJ30679, FLJ37035, FLJ42393, FLT1, FLT3, FLT4, FLVCR2, FLYWCH2, FMC1, FMN1, FMNL1, FMO4, FMO5, FN1, FN3K, FNIP2, FOLH1, FOXA1, FOXB2, FOXD1, FOXD3, FOXE1, FOXF1,
FOXI3, FOXJ1, FOXM1, FOXN1, FOXN3, FOXN4, FOXP2, FOXQ1, FOXRED1, FOXRED2, FOXS1, FPGS, FPGT, FPGT-TNNI3K, FRA10AC1, FRAS1, FRAT1, FREM2, FREM3, FRG1, FRG1BP, FRMD3, FRMD4B, FRMPD1, FRRS1,
FRRS1L, FRY, FRZB, FSAF1, FSCN2, FSIP1, FSTL5, FTCDNL1, FTSJ1, FTSJ3, FUBP3, FUCA1, FUNDC1, FUNDC2, FUZ, FXYD5, FYCO1, FZD2, FZD4, FZD5, G0S2, G2E3, G6PD, GAA, GAB1,
GAB2, GAB3, GABPA, GABPB1-IT1, GABRA2, GABRA3, GABRB2, GABRE, GABRG3, GABRQ, GADD45G, GADL1, GAL, GAL3ST3, GALE, GALK1, GALM, GALNS, GALNT11, GALNT12, GALNT13, GALNT15, GALNT4, GALNT5, GALNT7,
GALNTL6, GAPVD1, GAREM1, GARIN5A, GART, GAS1, GAS2, GAS2L3, GAS7, GATAD1, GATB, GATD3, GBA1LP, GBGT1, GBP4, GBX1, GCA, GCC2, GCHFR, GCN1, GCOM1, GCSH, GDAP1, GDAP1L1, GDAP2,
GDF10, GDF15, GDF7, GDPD5, GDPGP1, GEMIN6, GEMIN8, GEN1, GFER, GFM2, GFOD1, GFOD2, GFOD3P, GFPT1, GFPT2, GFRA3, GFUS, GGACT, GGCX, GGH, GGN, GGT1, GGT6, GHSR, GID4,
GID8, GIMAP2, GINM1, GINS1, GINS2, GINS3, GINS4, GIPC1, GIPC2, GJA3, GJA4, GJB2, GJB3, GJB5, GJC3, GK, GLB1L, GLB1L2, GLCE, GLDC, GLE1, GLI4, GLIPR2, GLMN, GLMP,
GLOD4, GLOD5, GLP1R, GLRB, GLRX, GLS2, GLT8D1, GLUD2, GLYATL1, GLYCTK, GLYR1, GMDS, GMEB2, GMIP, GMNC, GMPPA, GMPPB, GMPR, GMPR2, GNA14, GNAI3, GNAL, GNAO1, GNAO1-AS1, GNAQ,
GNAZ, GNG11, GNG8, GNL3L, GNMT, GNPAT, GNPDA1, GNRHR2, GNS, GOLGA1, GOLGA2, GOLGA5, GOLGA8A, GOLGB1, GOLIM4, GOLM2, GOLPH3L, GOLT1A, GOLT1B, GON7, GORAB, GORASP1, GOSR2, GOT1, GPALPP1,
GPAM, GPAT3, GPAT4, GPATCH11, GPATCH2, GPATCH4, GPBP1L1, GPC2, GPC3, GPC4, GPC5, GPD1L, GPKOW, GPN1, GPN3, GPR137B, GPR137C, GPR139, GPR143, GPR152, GPR153, GPR161, GPR162, GPR173, GPR19,
GPR25, GPR27, GPR31, GPR39, GPR63, GPR68, GPR75, GPR75-ASB3, GPR83, GPRASP1, GPRASP2, GPRC5B, GPRC5C, GPRIN1, GPRIN2, GPRIN3, GPS1, GPSM2, GPX3, GPX7, GPX8, GRAMD1B, GRAMD1C, GREB1L, GREM2,
GRHL1, GRHL3, GRIA1, GRIA2, GRIA3, GRID1, GRID2, GRIK1, GRIN2C, GRIN3A, GRIPAP1, GRK3, GRK5, GRM3, GRM8, GRN, GRPEL2, GRTP1, GRWD1, GSAP, GSDMD, GSG1L, GSR, GSS, GSTA4
